Organism: Homo sapiens
Source: ChEA3 tissue library, pancreas
Content: genes co-expressed with the factor in samples of this tissue

Co-expressed genes (300):
P2RX7, LAIR1, LILRA6, C2, CIITA, TAF8, ZNF716, MYCBPAP, CD209, IL12RB1, RP4-701O16.5, RP11-848G14.5, YWHAQP5, CTB-134H23.3, IDO2, AMD1P4, RP11-570L14.1, ENPP6, ZNF713, ZNF665, HRH4, TMEM106A, ZNF383, TMEM266, C2orf92,
IL21R, GFAP, CTC-539A10.7, ZNF70, ABHD1, ASB18, RHBG, CROCCP3, OR7D2, TSPAN10, ZNF169, AC073065.3, SPN, TCF23, NANOG, ADAP2, FCAR, CCDC200, USHBP1, CYP3A43, ZC3H12D, CFAP97D1, SLC52A1, ADIPOQ, SLC51A,
RP11-229P13.2, COLEC12, TMEM52B, PLA2G2C, LILRB1, MORN3, ZNF766, AL353898.1, CTD-2521M24.4, MDS2, SPATA21, BNIP3P28, SIGLEC10, GPR82, CCL16, LEP, AC012454.4, STAB1, ZNF674, SCAND2P, C5AR2, ZBTB8A, ELMOD3, RILPL1, WNT9B,
CTC-281F24.3, AC110926.4, PDE6A, GPR155, CA6, CEACAM22P, ADGRD2, MGP, LYPD5, GABPB2, MRPS17P1, FCGR2C, RPL29P25, ZNF556, IZUMO2, LINC03042, INPP5B, RP11-617J18.1, SIRPB2, ASPA, RP11-974F13.5, DRAXIN, RP11-644F5.10, C1orf167, TRIM73,
CD300LD, HSPA7, C3orf62, DNAAF1, RP11-346I3.2, TMEM116, TCEANC2, CRX, AC111200.2, RP11-58E21.1, INGX, IGSF6, SLC26A8, RP5-859M6.1, SCIMP, LY9, DFFB, FOLR2, AC105339.1, LA16C-431H6.6, CSF3R, MS4A7, NLRP12, RP11-583F2.1, RP11-454F8.2,
SYT15, POU5F2, NIBAN3, MINAR2, RP11-111M22.2, FAM227A, FAM20A, NAIP, MAPKAPK5, MTCO1P25, IL40, SFXN2, CATSPER2, ABCB5, RP11-804M7.1, RP11-333E13.4, EFHC1, PAAF1, FCRL2, ART4, C1QTNF1, PTGIR, CTD-2206N4.4, HMGB1P39, KCNG4,
SLC25A45, RPS20P22, STMND1, NLRP8, LURAP1, LRRC57, SLC36A3, LPAR6, RP11-124D2.7, RP11-1016B18.1, CCDC80, TMEM78, SLC2A11, CASP16P, HYKK, RPLP0P2, TSLIG3C, AC005176.2, ZNF37BP, RNF222, SLC19A4P, KIF6, RPS6P20, CH17-60O17.11, IGHVII-44-2D,
CYP1A2, AP006285.1, AP006285.2, CFAP74, SEPTIN4, SLC11A1, C1QA, LRMDA, CSF1R, IGHVII-30-43, ELOCP33, RP13-198D9.4, AC156455.2, RP11-339B9.1, ZNF789, IARS2P1, CIBAR1P2, CEACAM8, AC010287.1, RP11-809N15.3, NMUR1, SEPTIN7P2, RP11-2I17.1, SLC1A6, RP11-252A24.2,
HAVCR2, LRRC74B, ZNF785, KIAA1755, MOV10L1, PRSS27, AL049794.1, ZNF891, ZC3H8, RP11-77H9.1, PRR23C, RP11-648O15.1, CLNK, TPTE2P2, AC005154.7, AP003068.18, ZNF527, GYG2P1, ZNF273, DAND5, CCDC180, ZNF793, AVIL, CYP4F8, PDZD7,
MTND2P12, N4BP2L2, BTBD19, ZIK1P1, FTLP6, TRMT10B, ARL5C, VENTXP4, SH2D6, LASP1NB, ODF2L, RP5-1198O20.5, NPFFR1, MLANA, CCDC30, ZNF506, CTB-167G5.6, RP11-820K3.3, CENATAC, AL645728.1, AP4S1, MLC1, TNFRSF9, PPP5D1P, CHST12,
ZNF835, RASSF4, HAMP, PCDHGA8, ZNF814, CATSPERG, RP3-499B10.3, SDCCAG8, ARHGAP22, BMS1P1, MPV17L, HINFP, RNF125, AC019109.1, SIGLEC1, ADGRE2, MDM4, METTL2B, ATP5MGL, PLEKHD1, ZNF101, IGHVII-23-1, ZNF490, EFCAB11, CA5A,
S100PBP, FBXW10, PTCHD1, OPHN1, PRSS40A, ZNF605, USP29, MIPOL1, SPATA33, CTD-2542C24.2, RP11-507M3.1, INSL6, SAG, FLJ42102, OGG1, DRC8, KCTD19, ZBTB3, MROH7, AC074019.2, TIPE3, C5AR1, IGHVII-28-2, TSEN2, RFTN2

Transcription factor: VENTX (VENT homeobox)
